regulation of nervous system process
Bos taurus, Gene Ontology annotations

Any process that modulates the frequency, rate or extent of a neurophysiological process, an organ system process carried out by any of the organs or tissues of the nervous system.

Identifier: GO:0031644
Synonyms: regulation of neurological process; regulation of neurological system process; regulation of neurophysiological process
Parent terms: is a regulation of system process
Regulates: regulates nervous system process
Child terms with annotated genes: negative regulation of nervous system process (4); positive regulation of nervous system process (15); regulation of sensory perception (11); regulation of transmission of nerve impulse (9); modulation of excitatory postsynaptic potential (10); modulation of inhibitory postsynaptic potential (1)
Aspect: biological process
Evidence codes: IEA electronic annotation

Genes annotated directly (1):
- A0AAA9SBU1: involved in, IEA

Further genes annotated to more specific terms (41):
- ACP3 (acid phosphatase 3)
- ADORA1 (adenosine A1 receptor)
- ADRB2 (adrenoceptor beta 2)
- ATPSCKMT (ATP synthase c subunit lysine N-methyltransferase)
- CARTPT (CART prepropeptide)
- CBLN1 (cerebellin 1 precursor)
- CCL3 (chemokine (C-C motif) ligand 3)
- CDK18 (cyclin dependent kinase 18)
- CHRNB4 (cholinergic receptor nicotinic beta 4 subunit)
- CUX2 (cut like homeobox 2)
- EGR2 (early growth response 2)
- FABP5 (fatty acid binding protein 5)
- GBA1 (glucosylceramidase beta 1)
- GLRA1 (glycine receptor alpha 1)
- GPR171 (G protein-coupled receptor 171)
- GRM1 (glutamate metabotropic receptor 1)
- GRP (gastrin releasing peptide)
- HCRT (hypocretin neuropeptide precursor)
- IGF1 (insulin like growth factor 1)
- LRRK2 (leucine rich repeat kinase 2)
- MAG (myelin associated glycoprotein)
- MAPK8IP2 (mitogen-activated protein kinase 8 interacting protein 2)
- NALCN (sodium leak channel, non-selective)
- NALF1 (NALCN channel auxiliary factor 1)
- NLGN2 (neuroligin 2)
- PIRT (phosphoinositide interacting regulator of transient receptor potential channels)
- RELN (reelin)
- RNF10 (ring finger protein 10)
- RNF220 (ring finger protein 220)
- SHANK1 (SH3 and multiple ankyrin repeat domains 1)
- SPX (spexin hormone)
- TENM4 (teneurin transmembrane protein 4)
- TMEM100 (transmembrane protein 100)
- TMEM108 (transmembrane protein 108)
- TMEM25 (transmembrane protein 25)
- TMEM98 (transmembrane protein 98)
- TNFRSF21 (TNF receptor superfamily member 21)
- TPPP (tubulin polymerization promoting protein)
- UNC80 (unc-80 homolog, NALCN channel complex subunit)
- ZFHX2 (zinc finger homeobox 2)
- ZNF488 (zinc finger protein 488)
